cytokine receptor binding
Drosophila melanogaster, Gene Ontology annotations

Binding to a cytokine receptor.

Identifier: GO:0005126
Synonyms: hematopoietin/interferon-class (D200-domain) cytokine receptor binding
Parent terms: is a signaling receptor binding
Child terms with annotated genes: transforming growth factor beta receptor binding (2); vascular endothelial growth factor receptor binding (4); tumor necrosis factor receptor superfamily binding (3); chemokine receptor binding (1)
Aspect: molecular function
Evidence codes: IBA biological aspect of ancestor; IPI physical interaction

Genes annotated directly (3):
- hop (hopscotch): enables, IPI with et PMID:26658615; IPI with dome PMID:26658615; IBA
- Socs36E (Suppressor of cytokine signaling at 36E): enables, IPI with dome (part of negative regulation of receptor signaling pathway via JAK-STAT) PMID:23885117
- Stat92E (Signal-transducer and activator of transcription protein at 92E): enables, IPI with et PMID:26658615; IPI with dome PMID:26658615

Further genes annotated to more specific terms (10):
- Fadd (Fas-associated death domain)
- orion (orion)
- Pvf3 (PDGF- and VEGF-related factor 3)
- PVRAP (PVR adaptor protein)
- egr (eiger)
- Pvf2 (PDGF- and VEGF-related factor 2)
- gbb (glass bottom boat)
- Fkbp12 (FK506-binding protein 12kD)
- Pvf1 (PDGF- and VEGF-related factor 1)
- Traf6 (TNF-receptor-associated factor 6)
